negative regulation of macroautophagy
Aspergillus nidulans FGSC A4, Gene Ontology annotations

Any process that stops, prevents, or reduces the frequency, rate or extent of macroautophagy.

Identifier: GO:0016242
Synonyms: down regulation of macroautophagy; down-regulation of macroautophagy; downregulation of macroautophagy; negative regulation of starvation-induced autophagy
Parent terms: is a negative regulation of autophagy; is a regulation of macroautophagy
Regulates: negatively regulates macroautophagy
Aspect: biological process
Evidence codes: IBA biological aspect of ancestor

Genes annotated directly (1):
- tor (phosphatidylinositol kinase-related protein kinase torA): involved in, IBA
